microRNA set: RP3-399L15.3
Species: Homo sapiens
Database: miEAA, NPInter mature

microRNAs (6):
- hsa-miR-134-5p
- hsa-miR-217-5p
- hsa-miR-3118
- hsa-miR-378h
- hsa-miR-6884-5p
- hsa-miR-758-3p
